SNAPC4 (small nuclear RNA activating complex polypeptide 4)
Homo sapiens, ChEA3 tissue library, endocrine glands

Content: genes co-expressed with the factor in samples of this tissue

Co-expressed genes (300):
DAZAP1, CNOT3, SYMPK, CNTROB, U2AF2, SCRIB, PIAS3, CLASRP, THOP1, PAF1, ATXN2L, RAPGEFL1, SCAF1, NDOR1, SRRT, POLD1, NELFB, GPSM1, ILF3, CEP131, CLK2, DCAF15, RUSC1, BAIAP2L2, LIG1,
ZNF653, CDC37, PES1, CIZ1, KLHL17, MARK4, ZNF692, NUP188, CHTF18, DUS3L, ZMYND19, ANAPC2, RHOT2, TELO2, BOP1, E4F1, SAFB, VASP, PKN3, AC005077.14, ERLIN1, PRPF38B, TCF3, CPSF1, ATAD3A,
TRIM28, KIF7, PPAN, FGD1, MYPOP, ZNF598, LAS1L, YJEFN3, RBM34, MMP17, ABL1, RAVER1, SZRD1, TAFAZZIN, INO80E, HRAS, ATN1, GTF2F1, TRMT2A, FBXL19, DUS1L, ADAM15, NUMBL, TBKBP1, DENND4B,
BORCS8-MEF2B, U2SURP, LRRC14, FAM50A, CPSF7, PPP1R12C, SLC2A4RG, ARHGAP23, HNRNPAB, SPOUT1, INTS11, ALKBH8, PTBP1, POLRMT, SSRP1, FKBP8, LMF2, NSMF, FBXL6, IQSEC2, SLC25A22, CAP2, TFDP1, ZDHHC8, DLG4,
PPP6R1, ZC3H3, GLIS1, STK25, SAAL1, VAV2, CXXC1, PLEKHA6, TBL3, MUS81, DHX34, DRAP1, OGFR, SF3A2, ZNF668, KMT2B, INPPL1, XAB2, RPUSD1, KIFC2, RRP9, CDK11B, SNRNP70, EPS8L2, PABPN1,
SH3GL1, SCAF4, EWSR1, FUBP3, MAP7D1, LSM14B, SRRM5, LRFN4, DDX54, DVL1, DAPK3, TAF1C, FUS, ATP6V1E2, IZUMO4, AKAP8L, ACIN1, MAPK11, UBTD1, SAE1, KHSRP, JPT2, INCENP, FHOD1, TRIP6,
CSNK1G2, PRXL2B, SF1, RTEL1, ZNF777, NOLC1, USP39, HSBP1L1, MARK2, PUF60, ZFPM1, ADAT3, PRR12, PELP1, PCNA, AIDA, CCNB3, ZNF513, CLPTM1L, HCN3, MROH6, PEX14, EIF4G1, AJM1, CAD,
PFKP, CAPZB, MSANTD3-TMEFF1, GDI1, IKBIP, PSMC3IP, ZMIZ2, ARHGAP33, MRGBP, CNIH2, SHC1, MSANTD3, MAST2, S100A2, HDAC10, NOL6, EPHA2, SMTN, ARAP3, PRPF40B, CCDC78, RP11-697E2.6, INO80B, MIB2, AKAP8,
RTEL1-TNFRSF6B, CARM1, PDZD4, TMEM54, TYK2, POM121, PRKCSH, NSUN2, GIT1, FBRSL1, HDGF, HGH1, PLCB3, TMEM214, CCAR2, FBRS, RFNG, LZTR1, TMEM259, VARS1, SH3BP5L, RNF40, UBE2G2, DDX23, BCL9L,
RPF1, SMG5, INTS1, MAPKAPK2, CATSPERQ, CRTC2, MARS1, POM121C, SMPD4, RP11-29H23.5, BCL3, GSK3A, SMARCD1, MRPL38, NRGN, NFYB, IRAK1, PHC2, MACROH2A1, TTYH3, LRRC45, IKBKG, BFSP1, NT5DC2, DENND6B,
CCDC154, RPS6KA4, TEKTIP1, SLC27A3, CAPN15, MTA1, TPT1P5, PRRC2A, ABCF2, UCK1, AC083899.3, ADGRB2, SMARCA4, SF3B2, ATXN7L3, CLCN7, LMNA, SFPQ, PHRF1, TCF19, CDK11A, CPNE2, RHBDF1, PARP10, FOSL1,
NOC2L, B4GALNT1, FLII, ESPL1, BCAR1, TMEM201, PCGF2, PHLDA2, NACC1, KRT78, ENTPD6, BICRA, ZNF512B, GAK, RAB14, PDLIM7, UBE2M, TRIP10, FOXD4L1, KIFC3, MCM3, ANP32B, NAT9, DNAJA2, RAD21L1
